PMC3664824-supp Gkt245 nar-00180-x-2013-File012.xlsx-Table S4-Intersection Of Targetscan List And Up-Regulated In MDA-MB-231 Stably Transfected With Sponge For miR-23b
Homo sapiens, Enrichr library Rummagene signatures

Study: PMC3664824
Set type: gene sets mined from supplementary tables of open-access papers
Resource: https://rummagene.com/

Labelled up (289):
ABL2, ADAM19, ADAMTS6, ADGRL2, AEBP2, AFF3, AKAP12, ALDH1A2, ALG6, AMER1, AMMECR1, ANKRD17, APOLD1, ARHGEF6, ARID3B, ARL6IP1, ARNT2, ARPP19, ARSB, ASAP1, ASXL1, ATP11C, B3GNT5, BCLAF1, BICD2,
BIRC8, BORA, BRWD1, CAPRIN1, CASK, CBX5, CCM2, CCND1, CCNT2, CCSAP, CDC23, CDC6, CDK17, CDS2, CELF2, CEMIP2, CEP20, CHST3, CHST7, CMIP, COL4A1, CPM, CPOX, CRISPLD1, CRLF3,
CS, CSNK2A1, CSNK2A3, CTSC, DAPK1, DCUN1D5, DDAH1, DDX5, DEPDC1, DHRS11, DHX15, DLD, DNM3, DOCK7, DTL, DUSP5, DYRK2, EGLN2, ELF4, EML4, ENAH, EPN1, EPN2, ERBIN, EXOC5,
FAM199X, FANCI, FAS, FBN1, FKBP5, FLNB, FMR1, FUNDC2, GDAP2, GJA1, GLS, GPR155, GPSM1, GREM2, HAS2, HELZ, HMGB2, HNRNPA2B1, HNRNPU, ICMT, IL11, IPO8, IPPK, IRF1, IRS2,
ISCA2, ITGB8, JAZF1, JCAD, KBTBD8, KDM6A, KHSRP, KLHL15, KPNA3, KPNA4, LASP1, LPAR1, LSAMP, LYPLA1, MAGOHB, MAK16, MAML1, MAP3K3, MAP7D1, MAPRE1, MARCKS, MAST4, MAT2A, MBOAT7, MCM3AP,
MDFIC, MEF2C, MEIS1, MEIS2, MITF, MPP2, MTERF1, MTHFS, MTM1, MYCBP, MYCT1, NAA15, NAA50, NACC1, NAP1L5, NCBP1, NDC1, NDFIP2, NDRG4, NDST1, NDUFA3, NEGR1, NFIA, NFIB, NIPSNAP2,
NKX3-2, NLK, NRGN, NRK, NRXN3, NUAK1, NUCKS1, NUDT21, NUP50, OBI1, OTUB1, PALS1, PBX1, PDE4B, PDXDC1, PDXDC2P, PGRMC2, PHACTR2, PHF19, PIK3C2A, PIP4K2B, PKNOX1, PLAU, PLCXD3, PLPBP,
PNMA2, PNMA8A, PPIF, PRDM10, PRRC2B, PRRG1, PTPN14, QKI, QSER1, RAB35, RAD23B, RAD51AP1, RAI14, RAP1A, RAP1B, RAP1BL, RBM12, RBM12B, RBM25, RCHY1, RCOR1, REEP1, RUNX1, S100PBP, SAFB,
SEC14L1, SEC24A, SEH1L, SET, SETSIP, SGK1, SHROOM2, SIK2, SIX1, SIX2, SLC12A2, SLC16A2, SLC1A1, SLC1A3, SLC22A23, SLC39A10, SLC4A4, SLC5A3, SLC6A14, SLC71A1, SMAD5, SMC5, SMN1, SMN2, SMS,
SNRPC, SNX5, SOCS6, SOWAHC, SPOCK1, SPRY2, SRPK1, SSH2, ST7L, STARD3NL, SYNJ1, TAB3, TANC2, TASOR, TBC1D12, TEAD1, TENM1, TGFB2, THAP2, TJP1, TJP2, TMEM109, TMEM135, TMEM64, TNPO1,
TNRC6A, TOP2A, TPM3, TPST1, TRIOBP, TRPC3, TRRAP, TSPYL4, TXLNG, UACA, UBA6, UBE2D3, USP24, UTP23, VCP, VGLL3, WASF2, WDR33, WNK1, WNK3, WTAP, WWC2, XIAP, XTBD1, YIPF6,
YOD1, YWHAG, ZBTB18, ZBTB34, ZC4H2, ZFHX4, ZHX1, ZNF280C, ZNF286A, ZNF286B, ZNF655, ZNF880, ZNRF3, ZYG11B
